Organism: Macaca mulatta
Source: Gene Ontology annotations
Aspect: molecular function
Evidence codes: IBA biological aspect of ancestor; IEA electronic annotation

Genes annotated directly (3):
- CXCL11 (C-X-C motif chemokine ligand 11): enables, IEA
- CXCL8 (C-X-C motif chemokine ligand 8): enables, IBA; IEA
- ITCH (itchy E3 ubiquitin protein ligase): enables, IEA

Genes annotated directly: enables, IBA (11):
CCL27 CCL28 CXCL10 CXCL12 CXCL13 CXCL6 CXCL9 LOC701946 PF4 PF4V1 PPBP

Further genes annotated to more specific terms (2):
CX3CL1, TFF2

GO term: CXCR chemokine receptor binding
Binding to a chemokine receptor in the CXCR family.
Identifier: GO:0045236
Synonyms: alpha chemokine receptor binding
Parent terms: is a chemokine receptor binding
Child terms with annotated genes: interleukin-8 receptor binding (2); CXCR4 chemokine receptor binding (1); CXCR5 chemokine receptor binding (1); CXCR3 chemokine receptor binding (4)
